AtuR iModulon
Pseudomonas aeruginosa PAO1, iModulonDB, dataset precise364

Regulator: AtuR or LaoR
Function: Geraniol degradation
Category: Carbon Source Utilization
Overlap with the known regulon: precision 48%, recall 100%
Method: independent component analysis of an RNA expression compendium
Expression variance explained: 0.25%

Member genes:
- PA0364: oxidoreductase [Amino acid transport and metabolism]
- PA0365: hypothetical protein [Function unknown]
- PA0366: coniferyl aldehyde dehydrogenase [Energy production and conversion]
- laoR (PA0367): transcriptional regulator [Transcription]
- PA0534: hypothetical protein [Amino acid transport and metabolism]
- PA1535: acyl-CoA dehydrogenase [Lipid transport and metabolism]
- atuA (PA2886): hypothetical protein [Amino acid transport and metabolism]
- atuB (PA2887): citronellol catabolism dehydrogenase [Lipid transport and metabolism]
- atuC (PA2888): geranyl-CoA carboxylase subunit beta [Lipid transport and metabolism]
- atuD (PA2889): citronellyl-CoA dehydrogenase [Lipid transport and metabolism]
- atuE (PA2890): isohexenylglutaconyl-CoA hydratase [Lipid transport and metabolism]
- atuF (PA2891): geranyl-CoA carboxylase subunit alpha [Lipid transport and metabolism]
- atuG (PA2892): short-chain dehydrogenase [Lipid transport and metabolism]
- PA4364: hypothetical protein [Function unknown]
- PA4365: transporter [Function unknown]
- PA4435: acyl-CoA dehydrogenase [Lipid transport and metabolism]
- esrC (PA4596): transcriptional regulator [Transcription]
- lldP (PA4770): L-lactate permease [Energy production and conversion]
- lldD (PA4771): L-lactate dehydrogenase [Energy production and conversion]
- PA4772: ferredoxin [Energy production and conversion]
- desB (PA4888): acyl-CoA desaturase [Lipid transport and metabolism]
